# PMC6503873-aging-11-101904-s002.xlsx-BL O Vs ECC O-Down-regulated Genes

Organism: Homo sapiens
Source: Enrichr library Rummagene signatures
Set type: gene sets mined from supplementary tables of open-access papers
Resource: https://rummagene.com/

Labelled down (194):
ABR, ACHE, ACVR2B, AFAP1L1, AKAP1, AMER1, AMIGO1, ANGPT1, ANK1, ANO8, APBA1, AQP4, AR, ARG2, ARHGAP18, ARHGEF37, ART1, ASB10, ASB14, ASB4, BCL2, BHLHE41, CA4, CACNG1, CDNF,
CEBPB, CEP85, CEP85L, CHAD, CHRNA10, CIART, CNEP1R1, CNST, CPTP, CTAGE1, CTAGE15, CTAGE4, CTAGE6, CTAGE8, CTAGE9, CTXN3, DBP, DENND1B, DIXDC1, DTNBP1, DUSP7, ENPP5, EPHB1, ERMP1, EXD2,
EXTL1, FAM220A, FAM220BP, FAM78A, FANCE, FASTKD1, FHL3, FKBP5, FOXO3, FZD7, GAB1, GALM, GNAL, GPRC5C, H6PD, HLF, HOXA11, IKZF2, ING2, IQCK, IQSEC1, ITGB6, JDP2, KBTBD13, KCNA7,
KLF13, KLF15, KLF9, KLHL33, KLHL38, KY, LDB1, LGALSL, LGI1, LGR5, LRRC14B, MACO1, MAP6D1, MIA2, MLEC, MOB3B, MPP7, MSTN, MT1X, MT2A, MTRES1, MVB12B, MYLK2, NCAM1, NDRG3,
NEO1, NFATC3, NFKBIA, NPHP1, NR1D2, NR3C2, NREP, NRG4, NSF, NUDT19, OSBPL11, OSBPL7, OSGEPL1, OSGIN1, PAGR1, PAQR4, PCYOX1, PDE4A, PDP1, PDZRN3, PELI3, PER1, PER3, PFKFB4, PITX2,
PITX3, PLCL2, PLEKHF1, PLPP7, POMGNT2, POPDC2, PRKCQ, PRPH2, PRR12, PTER, PXMP4, RASL12, RBL1, RBM38, RCSD1, REXO4, RMI1, RNF13, RNF150, RPUSD1, SBK1, SCN2B, SEC14L5, SESN1, SGCG,
SGPL1, SIX1, SKIL, SLC12A2, SLC25A25, SLC27A1, SLC29A2, SLC2A4, SLC38A3, SLC45A3, SLC7A8, SLF2, SMARCAL1, SMOC1, SOS1, STARD7, STEAP3, STON2, SUFU, TCF15, TEF, TENT5C, TESK2, TFEB, THEM6,
THNSL1, THRA, TIMCC, TLE1, TMEM131, TMEM164, TOB2, TOMM40L, TPCN1, TRIM7, TSC22D1, TSC22D3, USP46, VSIG10, WBP1L, WDR62, WSCD1, ZDBF2, ZMYND8

Study: PMC6503873
